# dauer pheromone sensation variant

Organism: Caenorhabditis elegans
Source: WormBase phenotype annotations

Animals exhibit variations in any of a series of events in which a pheromone stimulus is received by a cell and converted into a molecular signal that induces dauer formation in control animals.

Genes whose perturbation gives this phenotype (2):
- egl-40: (allele) WB:WBVar00089623
- unc-104 (Kinesin-like protein unc-104): (allele) WB:WBVar00143874

Further genes annotated to more specific terms (2):
- ttx-1 (Homeobox protein ttx-1)
- egl-4 (cGMP-dependent protein kinase;cGMP-dependent protein kinase egl-4)

Identifier: WBPhenotype:0001479
Parent terms: is a pheromone induced dauer formation variant; is a pheromone sensation variant; is a sterol induced dauer formation variant
Child terms with annotated genes: hypersensitive to dauer pheromone (2)
